Gene set: SNU-349
Species: Homo sapiens
Database: Enrichr library DepMap WG CRISPR Screens Broad CellLines 2019
Set type: genes whose CRISPR knockout reduces the fitness of a cancer cell line
Resource: https://depmap.org/

Genes (293):
H2BC3, WWTR1, ARHGAP11B, ZNF622, POLQ, UGP2, PRAMEF17, CASC3, SLC4A5, SLC35B2, TRAPPC2L, KIF2C, POLE3, VPS54, CDK4, WASHC4, BRAT1, ESPN, LAMTOR1, NPIPB6, UTP6, ODR4, VPS35L, COPS9, ACE,
COA6, CSH2, EXT1, RANBP1, SMG8, NUFIP1, NGDN, COG7, OSBP, USP17L5, LINC02875, CD2BP2, TM9SF2, TPM4, KCNA10, LURAP1, GGT1, KIF20B, ZNF133, ECT2L, ERCC4, KMT2D, LCMT1, DIDO1, SPTSSA,
EPC2, TTC14, CAMLG, MARCHF5, MDM2, TIPARP, ANKRD11, COG6, PTAR1, UGT3A2, ENPP7, LCE1E, TNFRSF12A, OBP2A, UBE2G2, BRD2, GPHRA, DERL2, SPAG5, DPPA2, CPAP, BICDL2, TULP1, SEPHS1, RHOA,
TSSK3, ARPC2, EXT2, SUDS3, DNAJC19, SAMD4A, TREML2, SNAP29, SUZ12, ALG5, VWA1, EMC2, FGFR1, ARID1B, ARHGAP23, MRPS2, SLMAP, NPIPB5, EPS8L3, NFATC2IP, TTF1, TBC1D29P, AP1G2, ZNF335, AAK1,
ACSL3, MEMO1, RPUSD4, MAPRE1, HCFC1R1, NEMF, ARMH1, PRP4K, DSCC1, TLCD1, TEAD1, NDUFS3, ASNS, STAMBP, ITGAV, GOLGA2, PPIAL4D, GAB2, EMC6, OLFML2A, MAPKAP1, RBM33, LIN52, HAO2, PRSS50,
TOX4, UBE2C, MBNL1, NDUFAF7, CSDE1, FANCF, BCCIP, BLTP2, MCM10, DDX19B, PRODH2, PRPF39, DIAPH3, DNM3, ELMO2, PDCL, H3-3B, NR0B2, COX11, DET1, TVP23C, SNRPA, GET4, YWHAZ, FANCC,
TAF4, TMEM41B, VPS39, TUBD1, PRODH, CRACDL, SERF2, ELOA, SYVN1, PABIR1, GTF3C3, PIGH, ARHGEF7, COXFA4, UMPS, RAB18, POTEH, TYMS, CYB5R4, LCN10, SECISBP2, BET1, FOXL2, FAAP20, SPTLC2,
CCDC106, CHTF18, FCGR1BP, GPR61, ZEB2, TMEM127, H2BC15, SPNS1, LENG1, MCRS1, ADAM11, GABPB1, SGPP1, TEKT2, MED31, POLG, NSRP1, PDCD6IP, ATF6, NUP58, RAD1, TMEM82, VCL, YPEL1, ASF1A,
KPNA6, GNB2, SPDYE1, TRIM49C, ATXN7L3, RBM18, EPC1, BMI1, TBP, MED27, GUCA2A, PTMA, ZC3H11A, AHCYL1, ZBTB7A, TRNAU1AP, CDV3, COQ7, STUB1, MGAT1, RPS6KA1, RNASEH2A, UQCC2, CDCA3, TOMM70,
RAB7A, CTDNEP1, IGSF3, ITGB5, MRGPRX1, ZNF629, PEF1, FSAF1, RAB10, GPAT2, RBM4, TAF1A, ABT1, PSAT1, ASS1, STH, VPS8, ZFR, PRAMEF5, COP1, CHRND, EIF3J, DNM1, CIP2A, VPS36,
TXNDC17, STT3B, MEAF6, BTF3, ZNF33B, GLRX3, FANCM, OPA1, CLK2, PPP2R2A, BBLN, ATP6V0D1, FBXO3, OR4N2, DNAJB11, DNMT1, PPME1, BRIP1, PNISR, VPS16, WDR59, HEATR3, OST4, EXOC2, CENPP,
KIF20A, LTB4R2, RPL13A, VPS72, PALB2, CNEP1R1, PARN, WDTC1, WASHC3, CHRNG, FLOT1, LARP1, EED, ARMC5, WASHC5, PTCD1, B3GNT4, HCRTR1
